ZBTB7B (zinc finger and BTB domain containing 7B) (part 1 of 2)
Homo sapiens, GTRD 20.06

Method: at least one ChIP-seq meta-cluster of the factor in the promoter, -1000 to +100 bp from the transcription start site

Bound genes (3658):
AAAS, AAGAB, AANAT, AARS1, AARSD1, AASDH, AASDHPPT, ABCB8, ABCB9, ABCC3, ABCC5, ABCC5-AS1, ABCD1, ABHD12, ABHD2, ABI2, ABITRAM, ABT1, AC002310.4, AC004771.4, AC005280.1, AC005332.1, AC005342.1, AC005696.1, AC006483.2,
AC007405.3, AC008735.2, AC008738.1, AC008764.6, AC008897.2, AC009133.2, AC009133.4, AC009163.7, AC010145.1, AC010271.2, AC010319.3, AC010504.1, AC010761.6, AC011445.2, AC011466.1, AC011498.1, AC012313.7, AC012313.9, AC012615.4, AC013565.3, AC016257.1, AC016831.1, AC018653.1, AC019131.1, AC022098.4,
AC022113.1, AC022784.3, AC025287.2, AC025766.1, AC026336.2, AC034102.3, AC044849.1, AC067930.1, AC068473.5, AC068831.6, AC073389.1, AC073957.1, AC074032.1, AC078929.1, AC079447.1, AC083843.2, AC084018.1, AC090607.5, AC091271.1, AC092941.1, AC092941.2, AC093904.1, AC096920.1, AC104472.1, AC110769.2,
AC114271.1, AC116025.2, AC121757.1, AC127002.2, AC128687.2, AC132872.1, AC133550.3, AC134349.1, AC144450.1, AC242426.2, AC242426.3, AC246785.3, ACAD11, ACAP2, ACD, ACLY, ACOT8, ACOX3, ACTG1P25, ACTMAP, ACTN1, ACTN1-DT, ACTR2, ACTR3, ACTR6,
ACYP1, AD000671.3, ADAM10, ADAMTS7P4, ADGB, ADGB-DT, ADGRE2, ADGRF3, ADGRG1, ADGRL1-AS1, ADH5, ADISSP, ADPGK, ADPGK-AS1, ADPRHL1, AF111167.1, AF129075.2, AFF1, AFF4, AFF4-DT, AFG1L, AFTPH, AGAP2-AS1, AGBL3, AGPAT1,
AGPAT5, AGR3, AGTRAP, AHCYL2, AHI1, AHI1-DT, AHNAK, AHRR, AIFM1, AIFM2, AIMP1, AIRIM, AJUBA, AK2, AK3, AK6, AK7, AK9, AKAP11, AKAP13, AKAP8L, AKIP1, AKIRIN2, AKR1A1, AKT1S1,
AL008635.1, AL023881.1, AL034428.1, AL035420.3, AL118558.3, AL121944.1, AL133304.1, AL136301.1, AL136361.1, AL139424.1, AL158152.2, AL158835.2, AL161937.1, AL162171.1, AL162258.2, AL354707.1, AL354919.2, AL355001.2, AL356019.1, AL356441.1, AL356488.2, AL358790.1, AL359397.1, AL360268.1, AL391069.3,
AL449423.1, AL590666.3, AL590714.1, AL627171.1, AL691403.2, ALDH1A2, ALDH2, ALDH3A1, ALDOA, ALG11, ALG8, ALKBH5, ALKBH7, ALMS1, AMZ2, ANAPC2, ANAPC5, ANG, ANGEL1, ANGPTL6, ANKEF1, ANKFY1, ANKH, ANKHD1, ANKHD1-DT,
ANKHD1-EIF4EBP3, ANKRD11, ANKRD13C, ANKRD13D, ANKRD16, ANKRD19P, ANKRD26, ANKRD27, ANKRD42, ANKRD42-DT, ANKRD54, ANKS1A, ANKS3, ANO10, ANO3, ANP32A, ANTKMT, ANXA2, ANXA2R, ANXA7, AOPEP, AP001160.3, AP001178.1, AP001363.2, AP001412.1,
AP001437.1, AP005137.2, AP1G1, AP1M1, AP1S1, AP2A1, AP2B1, AP2S1, AP3S1, AP3S2, AP4B1, AP4M1, APBB2, APBB3, APC, APEH, APLP1, APOO, APTX, AREG, ARF3, ARF4, ARF5, ARFGAP1, ARFGEF2,
ARFIP1, ARG2, ARGLU1, ARHGAP12, ARHGAP18, ARHGAP26, ARHGAP5, ARHGEF1, ARHGEF12, ARHGEF2, ARHGEF26, ARHGEF26-AS1, ARHGEF38, ARHGEF40, ARID1A, ARID1B, ARID4A, ARIH1, ARK2N, ARL13B, ARL14, ARL14EP, ARL16, ARL2BP, ARL3,
ARL4A, ARL6, ARL6IP4, ARL6IP5, ARL6IP6, ARMC10, ARMC2, ARMC5, ARMH1, ARMH4, ARNT, ARPC5, ARPIN, ARPIN-AP3S2, ARRDC3, ARRDC4, ARSA, ASB16-AS1, ASB6, ASB7, ASF1B, ASNS, ASPSCR1, ASTE1, ATAD2,
ATAD3A, ATAT1, ATF6B, ATF7IP, ATG12, ATG13, ATG14, ATG5, ATOSA, ATOSB, ATP13A1, ATP1A1, ATP23, ATP2A2, ATP2B4, ATP5F1B, ATP5MC1, ATP5ME, ATP5MK, ATP5PO, ATP6V0E2, ATP6V1D, ATP6V1G2, ATP6V1G2-DDX39B, ATP7B,
ATP9A, ATPAF2, ATRAID, ATRX, ATXN1, ATXN7L1, AURKB, AXDND1, AZIN2, B3GALNT2, B3GNT3, B9D1, B9D2, BABAM2, BACC1, BAD, BANP, BASP1, BASP1-AS1, BATF3, BBIP1, BBOF1, BBS1, BBS12, BBS4,
BBS5, BBS7, BBS7-DT, BBS9, BCAP31, BCKDHA, BCL2L1, BCL2L14, BCL2L2, BCL6, BCL7B, BCL9L, BCLAF1, BCO2, BCOR, BDNF-AS, BDP1, BECN1, BFSP1, BIN3, BLCAP, BLOC1S1, BLZF1, BMF, BORA,
BORCS5, BORCS7, BPHL, BPTF, BRAF, BRAT1, BRCA1, BRD8, BRD9, BRF1, BRK1, BRMS1, BRWD3, BSCL2, BTBD1, BTBD16, BTBD19, BTBD3, BTD, BTN2A3P, BTRC, BUD13, BUD13-DT, C11orf52, C12orf76,
C15orf40, C16orf46, C17orf100, C17orf75, C19orf44, C1orf122, C1orf159, C1orf21, C1orf21-DT, C1orf226, C1orf56, C20orf96, C22orf23, C22orf39, C2CD4A, C2CD5, C2orf15, C2orf42, C2orf76, C4BPB, C5AR1, C6orf120, C6orf141, C6orf52, C6orf89,
C7orf57, C8orf44, CAB39, CAB39L, CABCOCO1, CABIN1, CABLES2, CABP1, CABP1-DT, CACNA1A, CACNA2D4, CACUL1, CACYBP, CADM1, CALCOCO1, CALM2, CALML4, CALR3, CAMKMT, CAMSAP2, CANX, CAP2, CAPG, CAPN1, CAPN1-AS1,
CAPN10, CAPNS1, CAPS2, CAPZA2, CARD19, CARD8, CARS1, CARS2, CASC2, CASKIN2, CASP2, CASP7, CASP8, CASP9, CAST, CASTOR3P, CAT, CATIP-AS1, CATSPERD, CATSPERG, CBLB, CBX3, CBX8, CBY1, CCAR1,
CCDC102B, CCDC107, CCDC121, CCDC146, CCDC148, CCDC15, CCDC157, CCDC163, CCDC174, CCDC175, CCDC180, CCDC184, CCDC186, CCDC191, CCDC192, CCDC24, CCDC28A, CCDC28A-AS1, CCDC30, CCDC32, CCDC34, CCDC40, CCDC43, CCDC47, CCDC59,
CCDC86, CCDC87, CCDC9, CCN3, CCNB1, CCNB1IP1, CCND2, CCNI, CCNI2, CCNJL, CCNL1, CCNL2, CCNO, CCNO-DT, CCNT1, CCP110, CCPG1, CCS, CCT2, CCT3, CCT4, CD2AP, CD68, CDADC1, CDC123,
CDC14A, CDC37, CDC42SE1, CDC50A, CDC6, CDC73, CDCA2, CDCA3, CDH22, CDH24, CDK10, CDK20, CDK2AP2, CDK4, CDK5RAP3, CDK6, CDK7, CDK9, CDKL1, CDKL3, CDKL5, CDKN2A, CDNF, CDS2, CDV3,
CEACAM1, CEACAM7, CELF6, CENPF, CENPH, CENPM, CENPO, CENPS, CENPS-CORT, CEP104, CEP112, CEP126, CEP128, CEP135, CEP152, CEP162, CEP164, CEP170, CEP290, CEP41, CEP89, CEP95, CEPT1, CEROX1, CERS6,
CETN2, CFAP119, CFAP184, CFAP20, CFAP20DC, CFAP210, CFAP263, CFAP276, CFAP298, CFAP298-TCP10L, CFAP299, CFAP300, CFAP36, CFAP418, CFAP43, CFAP52, CFAP53, CFAP57, CFAP58, CFAP58-DT, CFAP61, CFAP65, CFAP69, CFAP70, CFAP73,
CFAP92, CFAP95, CFAP95-DT, CFAP96, CGRRF1, CHCHD10, CHCHD3, CHCHD5, CHCT1, CHD1, CHD2, CHD4, CHD8, CHD9NB, CHEK2, CHERP, CHLSN, CHMP1A, CHMP3, CHMP4A, CHP1, CHRAC1, CHST11, CHTF8, CHUK,
CHURC1, CHURC1-FNTB, CIB1, CIB2, CIBAR1, CIBAR1-DT, CIC, CIMAP3, CIMIP2C, CIMIP5, CIMIP6, CIP2A, CIPC, CIRBP, CISTR, CITED2, CIZ1, CKB, CKMT2-AS1, CLASP2, CLBA1, CLCN3, CLDN1, CLDN16, CLDN23,
CLDN4, CLDN7, CLEC16A, CLHC1, CLIC1, CLIC4, CLN6, CLNS1A, CLRN3, CLTC, CLUH, CMBL, CMTR2, CNDP1, CNDP2, CNGA4, CNIH2, CNIH3, CNNM2, CNNM4, CNOT10, CNOT2, CNOT4, CNOT8, CNPPD1,
CNPY2, CNPY4, CNTRL, COA8, COG3, COG8, COLGALT1, COMMD1, COMMD3, COMMD8, COMTD1, COPB2, COPB2-DT, COPS2, COPS3, COPS4, COPS5, COQ10A, COQ4, COQ5, COQ6, COQ7, COQ7-DT, COQ8B, COX11,
COX14, COX17, COX19, COX5A, COX6B1, COX7C, COX8A, CPD, CPEB2, CPEB2-DT, CPEB4, CPLANE2, CPLX2, CPSF3, CR2, CRACDL, CRACR2A, CREB1, CREB3, CREB5, CREBRF, CRELD1, CRKL, CRNKL1, CROCCP2,
CRTC2, CRYM, CRYZL1, CSDE1, CSNK1G1, CSNK2A1, CSNK2B, CSPP1, CSTF2, CSTF3, CSTF3-DT, CSTPP1, CTDP1, CTDSPL2, CTNNA2, CTSL, CTU1, CTXN1, CUEDC1, CUL4A, CUL7, CUX1, CWC22, CWC25, CWF19L2,
CXADR, CXCL3, CXorf58, CXXC1, CYB561D1, CYB5B, CYB5D1, CYC1, CYCS, CYP1A1, CYP39A1, CYP46A1, CYP51A1-AS1, CYSTM1, CYTH2, DAD1, DALRD3, DAP3, DBF4, DBI, DBIL5P, DBNDD2, DBT, DCAF11, DCAF12,
DCAF15, DCAF16, DCAF6, DCAF7, DCDC1, DCDC2B, DCLRE1B, DCP1A, DCP1B, DCTN3, DCUN1D3, DCUN1D4, DDA1, DDC-AS1, DDR1, DDX11, DDX11-AS1, DDX17, DDX19B, DDX21, DDX39A, DDX39B, DDX3X, DDX41, DDX42,
DDX5, DDX59, DDX59-AS1, DEDD2, DENND2B, DENND4A, DENND5B-AS1, DENR, DERL3, DEXI, DFFA, DFFB, DGKQ, DGUOK, DHPS, DHRS4-AS1, DHX30, DHX32, DHX38, DHX57, DHX9, DIABLO, DIAPH1, DICER1, DICER1-AS1,
DIPK2A, DIS3, DIS3L2, DIXDC1, DKKL1, DLEC1, DLG1, DLG4, DLGAP1-AS6, DLGAP5, DLL1, DLX2, DLX2-DT, DMAC2, DMAC2L, DMWD, DMXL2, DNAAF1, DNAAF11, DNAAF19, DNAAF2, DNAAF3, DNAAF4, DNAAF4-CCPG1, DNAAF5,
DNAAF6, DNAH12, DNAH2, DNAH6, DNAH7, DNAH9, DNAI1, DNAI3, DNAI4, DNAI7, DNAJA1, DNAJB1, DNAJB11, DNAJB13, DNAJB2, DNAJC1, DNAJC16, DNAJC24, DNAJC25, DNAJC25-GNG10, DNAJC27, DNAJC27-AS1, DNAJC28, DNAJC7, DNAL1,
DNAL4, DNM1, DNM1L, DNM2, DNMT1, DNTTIP1, DOHH, DOLPP1, DOP1A, DOT1L, DPAGT1, DPCD, DPH3, DPM1, DPP4, DPP8, DPY19L2P2, DRAM2, DRC10, DRC2, DRC3, DRC4, DRC8, DRC9, DSE,
DSG1-AS1, DSN1, DST, DSTN, DTD2, DTL, DTWD1, DTX3L, DUSP16, DUSP18, DUSP19, DUSP3, DUSP6, DXO, DYNC2H1, DYNC2I1, DYNC2I2, DYNC2LI1, DYNLL1, DYNLRB2, DYNLT1, DYNLT2B, DYNLT4, DYRK1A, DYRK2,
DYRK3, DYRK3-AS1, DYRK4, DZANK1, DZIP3, E2F3, E2F5, E4F1, EAPP, EARS2, EBNA1BP2, ECE1, ECH1, ECSIT, ECT2, EDC3, EDEM3, EDRF1, EDRF1-DT, EED, EFCAB11, EFCAB12, EFCAB6, EFCAB6-DT, EFCAB7,
EFHB, EFHC1, EFL1, EFNA3, EFTUD2, EGLN3, EGR1, EHD1, EIF1, EIF2AK1, EIF2AK4, EIF2B2, EIF2S1, EIF2S2, EIF3B, EIF3E, EIF3G, EIF3I, EIF3K, EIF3M, EIF4A1, EIF4E, EIF4ENIF1, EIF4G1, EIF4G2,
EIF4G3, EIF5, EIF5A, EIF5A2, ELAPOR1, ELMOD2, ELOC, ELOF1, ELOVL1, ELP1, ELP2, ELP3, EME1, EML2, EML6, EMP2, EMSY, EMSY-DT, ENDOG, ENDOV, ENKUR, ENO1, ENO1-AS1, ENO4, ENSA,
ENSG00000105793, ENSG00000133961, ENSG00000137843, ENSG00000140650, ENSG00000141858, ENSG00000141979, ENSG00000144785, ENSG00000158747, ENSG00000159239, ENSG00000169093, ENSG00000176912, ENSG00000181135, ENSG00000181222, ENSG00000183308, ENSG00000184220, ENSG00000186301, ENSG00000186854, ENSG00000187534, ENSG00000188185, ENSG00000188223, ENSG00000196096, ENSG00000196826, ENSG00000197912, ENSG00000200084, ENSG00000203546,
ENSG00000203761, ENSG00000204060, ENSG00000206145, ENSG00000212127, ENSG00000213160, ENSG00000214089, ENSG00000214347, ENSG00000214439, ENSG00000215447, ENSG00000217862, ENSG00000219993, ENSG00000223546, ENSG00000223725, ENSG00000224032, ENSG00000224093, ENSG00000224311, ENSG00000224467, ENSG00000224647, ENSG00000224758, ENSG00000224786, ENSG00000224988, ENSG00000225511, ENSG00000226856, ENSG00000227036, ENSG00000227702,
ENSG00000228015, ENSG00000228144, ENSG00000228201, ENSG00000228242, ENSG00000228265, ENSG00000228404, ENSG00000228624, ENSG00000229388, ENSG00000229539, ENSG00000229582, ENSG00000229766, ENSG00000229931, ENSG00000230866, ENSG00000231154, ENSG00000231188, ENSG00000231441, ENSG00000231856, ENSG00000232098, ENSG00000232104, ENSG00000232912, ENSG00000233170, ENSG00000233396, ENSG00000233730, ENSG00000233806, ENSG00000234062,
ENSG00000234690, ENSG00000235084, ENSG00000235790, ENSG00000235944, ENSG00000236269, ENSG00000236677, ENSG00000237021, ENSG00000237054, ENSG00000237301, ENSG00000237945, ENSG00000238045, ENSG00000239523, ENSG00000240050, ENSG00000241146, ENSG00000243583, ENSG00000244573, ENSG00000244676, ENSG00000245059, ENSG00000245156, ENSG00000245694, ENSG00000247324, ENSG00000248275, ENSG00000248925, ENSG00000249085, ENSG00000249240,
ENSG00000249773, ENSG00000249898, ENSG00000250508, ENSG00000250522, ENSG00000250600, ENSG00000251569, ENSG00000252211, ENSG00000253390, ENSG00000253633, ENSG00000253669, ENSG00000253695, ENSG00000253917, ENSG00000254692, ENSG00000255073, ENSG00000255139, ENSG00000255308, ENSG00000255507, ENSG00000255823, ENSG00000256028, ENSG00000256100, ENSG00000256206, ENSG00000256500, ENSG00000257155, ENSG00000257252, ENSG00000257489,
ENSG00000257512, ENSG00000257839, ENSG00000258017, ENSG00000258101, ENSG00000258311, ENSG00000258325, ENSG00000258457, ENSG00000258790, ENSG00000258924, ENSG00000258999, ENSG00000259053, ENSG00000259060, ENSG00000259132, ENSG00000259164, ENSG00000259316, ENSG00000259467, ENSG00000259522, ENSG00000259595, ENSG00000259687, ENSG00000259867, ENSG00000259943, ENSG00000260007, ENSG00000260101, ENSG00000260233, ENSG00000260352,
ENSG00000260475, ENSG00000260493, ENSG00000260669, ENSG00000260729, ENSG00000260778, ENSG00000260927, ENSG00000261002, ENSG00000261067, ENSG00000261242, ENSG00000261423, ENSG00000261424, ENSG00000261487, ENSG00000261717, ENSG00000261886, ENSG00000262302, ENSG00000262633, ENSG00000262879, ENSG00000263020, ENSG00000263293, ENSG00000263884, ENSG00000264772, ENSG00000264920, ENSG00000265257, ENSG00000265342, ENSG00000266824,
ENSG00000266904, ENSG00000267002, ENSG00000267059, ENSG00000267120, ENSG00000267140, ENSG00000267282, ENSG00000267340, ENSG00000267477, ENSG00000267737, ENSG00000268061, ENSG00000268173, ENSG00000268230, ENSG00000268790, ENSG00000268889, ENSG00000269038, ENSG00000269145, ENSG00000269755, ENSG00000269921, ENSG00000270024, ENSG00000270136, ENSG00000270316, ENSG00000270761, ENSG00000271538, ENSG00000271714, ENSG00000271853,
ENSG00000271938, ENSG00000271949, ENSG00000272146, ENSG00000272617, ENSG00000272677, ENSG00000272741, ENSG00000272822, ENSG00000273025, ENSG00000273155, ENSG00000273179, ENSG00000273189, ENSG00000273269, ENSG00000273345, ENSG00000273961, ENSG00000274259, ENSG00000274605, ENSG00000274798, ENSG00000275198, ENSG00000275589, ENSG00000276302, ENSG00000277553, ENSG00000277602, ENSG00000278334, ENSG00000278952, ENSG00000279035,
ENSG00000279048, ENSG00000279257, ENSG00000279401, ENSG00000279407, ENSG00000279879, ENSG00000280046, ENSG00000280161, ENSG00000280187, ENSG00000280414, ENSG00000280440, ENSG00000280607, ENSG00000280649, ENSG00000281010, ENSG00000282840, ENSG00000283263, ENSG00000283299, ENSG00000283549, ENTPD1-AS1, ENTPD4, ENTPD5, ENTPD7, ENY2, EOLA1, EOLA1-DT, EP300-AS1,
EPB41L4B, EPCAM, EPCIP-AS1, EPHB4, EPN1, EPN3, EPOR, EPS8, ERAP1, ERBB2, ERCC6L2, ERCC6L2-AS1, EREG, ERG28, ERGIC3, ERH, ERI2, ERICH6, ERICH6-AS1, ERLN, ERP29, ESF1, ESRP2, ESYT1, ETFBKMT,
ETFRF1, ETV1, EVI5L, EWSAT1, EXD1, EXOSC4, EXOSC5, EXPH5, FAAP20, FAAP24, FALEC, FAM110A, FAM117A, FAM120B, FAM151B, FAM151B-DT, FAM161A, FAM167A, FAM168A, FAM174A, FAM174A-DT, FAM174C, FAM185A, FAM187A, FAM204A,
FAM20B, FAM219A, FAM221B, FAM222A, FAM227A, FAM227B, FAM228B, FAM229B, FAM234A, FAM234B, FAM241B, FAM47E, FAM47E-STBD1, FAM76A, FAM86B3P, FAM86C1P, FAM86C2P, FAM86DP, FAM86EP, FAM86GP, FAM86HP, FAM86JP, FAM86KP, FAN1, FANCB,
FANCG, FANK1, FARS2, FASTK, FASTKD1, FASTKD2, FAU, FBF1, FBH1, FBRS, FBXL12, FBXL13, FBXL18, FBXL19, FBXL2, FBXO15, FBXO16, FBXO24, FBXO28, FBXO31, FBXO33, FBXO36, FBXO38, FBXO4, FBXO46,
FBXW8, FBXW9, FER, FERMT1, FGFR1OP2, FHAD1, FHIP1A, FHIP1A-DT, FHIP1B, FHIT, FHOD1, FIBP, FIG4, FIS1, FKBP2, FKBPL, FKRP, FLJ30679, FLJ33534, FLT3LG, FLVCR2, FMN1, FNTB, FOXA3, FOXD1,
FOXJ1, FOXK2, FOXN2, FOXRED1, FPGT, FPGT-TNNI3K, FRA10AC1, FRMD3-AS1, FRMD4B, FRMD5, FRYL, FSAF1, FSD1L, FSIP1, FSTL3, FTH1, FTO, FTSJ3, FUZ, FXR1, FXR2, FXYD3, FYN, FYTTD1, FZR1,
G3BP1, G3BP2, GABARAPL2, GABPB2, GALK2, GALNT7, GAPDH, GART, GAS2, GAS2L1, GAS5, GATAD2A, GBA1, GCA, GCC2, GCSH, GDE1, GDF11, GDF15, GDPD1, GDPGP1, GEMIN4, GEMIN6, GEMIN8, GET1,
GET3, GFER, GFM1, GFOD2, GGA1, GGNBP2, GHDC, GID4, GIHCG, GIN1, GIRGL, GLA, GLB1L, GLCE, GLI3, GLIS2, GLRX, GLRX5, GLS2, GLT8D1, GMCL1, GMIP, GMPPB, GNA12, GNAI3,
GNAL, GNAS, GNB2, GNG5, GNL2, GNPAT, GOLGA2, GOLGA3, GOLGB1, GOLM2, GOLPH3L, GON7, GORASP1, GOSR2, GPALPP1, GPAM, GPANK1, GPATCH2, GPI, GPN1, GPR107, GPR135, GPR137, GPR176, GPR176-DT,
GPRC5C, GRB2, GRHL2, GRHL2-DT, GRIK5, GRPEL1, GRWD1, GSPT1, GSTA4, GSTM4, GSTO1, GSTZ1, GTF2A1-AS1, GTF2B, GTF2E2, GTF2F1, GTF2H4, GTF2IRD1P1, GTF3C1, GTPBP3, GTSE1, GTSE1-DT, H1-10, H2AC13, H2AC6,
H2AL3, H2AZ2, H2AZ2-DT, H2BC4, H3-3B, H4C1, H6PD, HACD2, HACL1, HADHA, HARBI1, HAT1, HAUS2, HCFC1R1, HCG18, HCG9, HDAC2, HDAC4, HDAC4-AS1, HDAC6, HDGF, HDGFL2, HDHD3, HDLBP, HEATR1,
HEG1, HELB, HEMK1, HEMK2, HENMT1, HERC1, HERPUD1, HERPUD2, HERPUD2-AS1, HEXA, HEXA-AS1, HEXB, HGS, HIBADH, HIBCH, HIF1AN, HIGD2B, HIKESHI, HINFP, HINT1, HIRA, HLCS, HM13-AS1, HMG20A, HMG20B,
HMGCR, HMGCS1, HMGN2, HNF4A, HNF4G, HNRNPA2B1, HNRNPC, HNRNPD, HNRNPF, HNRNPH1, HNRNPH2, HNRNPK, HNRNPLL, HNRNPR, HOMER1, HOOK2, HOXA-AS3, HOXA11-AS, HPCAL4, HRAS, HRH2, HS2ST1, HS3ST3B1, HSCB, HSD11B1L,
HSD17B12, HSD17B6, HSDL1, HSDL2, HSP90AA1, HSP90B1, HSPA12A, HSPA13, HSPA14, HSPA1B, HSPA2, HSPA2-AS1, HSPA8, HSPA9, HSPB6, HSPBAP1, HSPBP1, HSPH1, HTD2, HYCC1, ID1, IDE, IDH1, IDH1-AS1, IDH2,
IDUA, IFIT1, IFNGR1, IFRD2, IFT122, IFT140, IFT172, IFT22, IFT27, IFT38, IFT43, IFT52, IFT54, IFT56, IFT57, IFT74, IFT74-AS1, IFT81, IFTAP, IGFLR1, IGSF11, IGSF9, IK, IKBKB, IKBKB-DT,
IL15RA, IL17RD, IL32, IL5, ILF3, ILF3-DT, INAVA, ING1, INKA2-AS1, INO80, INO80B, INO80C, INTS13, INTS14, INTS8, INTU, IP6K1, IP6K2, IPO11, IPO4, IPO8, IQANK1, IQCC, IQCE, IQCH,
IQCK, IQCN, IQGAP2, IQSEC1, IQUB, IRAG1-AS1, IRAK1BP1, IRAK4, IRF9, IRGQ, ISCA2, ISG20, IST1, ISYNA1, ITFG2, ITGA7, ITGB1, ITGB1-DT, ITGB1BP1, ITGB3BP, ITGB5, ITPR3, ITSN1, JADE1, JAGN1
